# deoxyribose phosphate catabolic process

Organism: Aspergillus nidulans FGSC A4
Source: Gene Ontology annotations
Aspect: biological process
Evidence codes: IEA electronic annotation

The chemical reactions and pathways resulting in the breakdown of deoxyribose phosphate, the phosphorylated sugar 2-deoxy-erythro-pentose.

Genes annotated directly (1):
- ANIA_04772 (uncharacterized protein): involved in, IEA

Further genes annotated to more specific terms (4):
AN8861 ANIA_00271 ANIA_01202 ANIA_03331

Identifier: GO:0046386
Synonyms: deoxyribose phosphate breakdown; deoxyribose phosphate catabolism; deoxyribose phosphate degradation
Parent terms: is a organophosphate catabolic process; is a carbohydrate derivative catabolic process
Child terms with annotated genes: purine deoxyribonucleotide catabolic process (2); deoxyribonucleoside triphosphate catabolic process (4); pyrimidine deoxyribonucleotide catabolic process (1)
